# mitochondrial methionyl-tRNA aminoacylation

Organism: Danio rerio
Source: Gene Ontology annotations
Aspect: biological process
Evidence codes: IMP mutant phenotype

The process of coupling methionine to methionyl-tRNA in a mitochondrion, catalyzed by methionyl-tRNA synthetase. In tRNA aminoacylation, the amino acid is first activated by linkage to AMP and then transferred to either the 2'- or the 3'-hydroxyl group of the 3'-adenosine residue of the tRNA.

Genes annotated directly (1):
- gtpbp3 (GTP binding protein 3, mitochondrial): acts upstream of or within, IMP PMID:30916346

Identifier: GO:0070155
Parent terms: is a methionyl-tRNA aminoacylation; is a tRNA aminoacylation for mitochondrial protein translation
